MP_SHORT_RETINA_ROD_CELL_OUTER_SEGMENT
Mus musculus, MSigDB 2026.2.Mm, Mammalian Phenotype Ontology

decreased length of the retinal rod cell outer segment

Exact source: MP:0014336

Members (13):
- Gnat1 (G protein subunit alpha transducin 1)
- Grk1 (G protein-coupled receptor kinase 1)
- Stra6 (stimulated by retinoic acid gene 6)
- Cabp4 (calcium binding protein 4)
- Rdh12 (retinol dehydrogenase 12)
- Pde6d (phosphodiesterase 6D, cGMP-specific, rod, delta)
- Rho (rhodopsin)
- Mef2d (myocyte enhancer factor 2D)
- Cngb1 (cyclic nucleotide gated channel beta 1)
- Crx (cone-rod homeobox)
- Elovl4 (ELOVL fatty acid elongase 4)
- Cyp4v3 (cytochrome P450, family 4, subfamily v, polypeptide 3)
- Chd7 (chromodomain helicase DNA binding protein 7)
